carnitine transmembrane transporter activity
Drosophila melanogaster, Gene Ontology annotations

Enables the transfer of carnitine across a membrane. Carnitine is a compound that participates in the transfer of acyl groups across the inner mitochondrial membrane.

Identifier: GO:0015226
Synonyms: vitamin Bt transporter activity
Parent terms: is a quaternary ammonium group transmembrane transporter activity; is a modified amino acid transmembrane transporter activity
Aspect: molecular function
Evidence codes: IMP mutant phenotype

Genes annotated directly (1):
- CG6126 (uncharacterized protein): enables, IMP PMID:39847335
